Activin receptor type II (ACVR2)
Therapeutic Target Database, clinical trial target



Drugs by highest clinical status
Phase 2: Bimagrumab
